# EXEMESTANE

Organism: Homo sapiens
Source: DSigDB
Evidence: approved drug, PubChem bioassay activity

Targets (5):
- TDP1 (tyrosyl-DNA phosphodiesterase 1): Potency 8.4144 uM; Potency 16.3601 uM
- NFE2L2 (NFE2 like bZIP transcription factor 2): Ratio Potency (uM) 2.03345 uM; Potency 2.6601 uM
- AR (androgen receptor): Potency 0.0298 uM; Ratio Potency (uM) 0.600704 uM
- ESR1 (estrogen receptor 1): Potency 8.4127 uM
- CYP19A1 (cytochrome P450 family 19 subfamily A member 1): Potency 0.0422 uM; IC50 0.0501 uM
